Gene set: Egg_yolk
Species: Homo sapiens
Database: Enrichr library Jensen TISSUES
Set type: genes or proteins expressed in a tissue or cell type
Resource: http://tissues.jensenlab.org/

Genes (20):
APOA1, APOB, APOE, CHRD, CSN1S1, CSNK2B, CTSC, CTSD, EVL, HSPA9, LPA, PLA2G1B, PLB1, PPP1CA, PRDM10, TES, TMEM176B, VCL, VLDLR, XK
